Organism: Homo sapiens
Source: MSigDB 2026.2.Hs, Human Phenotype Ontology

Members (5):
LAMB2 CHRND COLQ COL13A1 CHRNA1

Set: HP_PROLONGED_MINIATURE_ENDPLATE_CURRENTS
Prolonged miniature endplate currents. An abnormal prolongation of the miniature endplate potentials, i.e. the postsynaptic response to transmitter released from an individual vesicle at the neuromuscular junction. [https://orcid.org/0000-0002-0736-9199]
Exact source: HP:0003436
